Organism: Homo sapiens
Source: miEAA, miRWalk GO mature

microRNAs (5):
- hsa-miR-26b-5p
- hsa-miR-197-3p
- hsa-miR-106b-5p
- hsa-miR-92a-3p
- hsa-miR-18a-3p

microRNA set: GO0080031 methyl salicylate esterase activity
